Gene set: PMC10740567__F1
Species: Homo sapiens
Database: Harmonizome dataset PFOCR Pathway Figure Associations 2024
Description: Signaling pathways involved in the inhibition of apoptosis by Apicomplexan protozoa (Pathway Figure Optical Character Recognition, )
Study: PMC10740567
Link: https://pfocr.wikipathways.org/figures/PMC10740567__F1.html
Set type: pathway
Association: protein-pathway associations extracted from figures in published literature
Measurement: association by literature curation

Genes (9):
TNF, APAF1, TRADD, FADD, STAT3, EGFR, BID, BAX, TRAF2
